interphase microtubule organizing center
Homo sapiens, Gene Ontology annotations

A microtubule organizing center found in interphase cells, which organize a longitudinal array of three to five MT bundles from the nuclear envelope during interphase. Each MT bundle is composed of two to seven MTs arranged in an antiparallel configuration, with the dynamic MT plus ends extending toward the cell tips and stable minus ends near the nucleus.

Identifier: GO:0031021
Synonyms: iMTOC; interphase microtubule organising center; interphase MTOC
Parent terms: is a microtubule organizing center
Aspect: cellular component
Evidence codes: IBA biological aspect of ancestor; IDA direct assay; ISS sequence or structural similarity

Genes annotated directly (5):
- BIRC5 (baculoviral IAP repeat containing 5): located in, IDA PMID:9859993
- DYNC2I1 (dynein 2 intermediate chain 1): colocalizes with, IDA PMID:25830415; IBA
- DYNLT2B (dynein light chain Tctex-type 2B): colocalizes with, IDA PMID:25830415
- MZT1 (mitotic spindle organizing protein 1): is active in, IBA
- NLRP3 (NLR family pyrin domain containing 3): located in, ISS
